# autophagosome-dependent secretion

Organism: Mus musculus
Source: Gene Ontology annotations
Aspect: biological process
Evidence codes: IEA electronic annotation; ISO sequence orthology

A process of exocytosis that uses the autophagy machinery to facilitate secretion of the cytosolic cargo such as leaderless cytosolic proteins which cannot enter the conventional secretory pathway operating via the endoplasmic reticulum and the Golgi apparatus.

Genes annotated directly (1):
- Apold1 (apolipoprotein L domain containing 1): involved in, IEA; ISO

Identifier: GO:0160192
Synonyms: autophagy-dependent secretion; secretory autophagy
Parent terms: is a exocytosis; is a establishment of organelle localization; is a autophagosome localization
